Organism: Homo sapiens
Source: Enrichr library DisGeNET
Set type: genes associated with a disease
Resource: https://www.disgenet.org

Genes (45):
- FOXP1 (forkhead box P1)
- TP63 (tumor protein p63)
- IKZF1 (IKAROS family zinc finger 1)
- BCL2A1 (BCL2 related protein A1)
- EZH2 (enhancer of zeste 2 polycomb repressive complex 2 subunit)
- NFKB1 (nuclear factor kappa B subunit 1)
- VEGFA (vascular endothelial growth factor A)
- MS4A1 (membrane spanning 4-domains A1)
- CREBBP (CREB binding lysine acetyltransferase)
- ARAP3 (ArfGAP with RhoGAP domain, ankyrin repeat and PH domain 3)
- SOCS1 (suppressor of cytokine signaling 1)
- PHGDH (phosphoglycerate dehydrogenase)
- LGALS3 (galectin 3)
- MYD88 (MYD88 innate immune signal transduction adaptor)
- STAT3 (signal transducer and activator of transcription 3)
- CD274 (CD274 molecule)
- TNFSF10 (TNF superfamily member 10)
- CDC42BPB (CDC42 binding protein kinase beta)
- CD109 (CD109 molecule)
- CCND1 (cyclin D1)
- CD79B (CD79b molecule)
- PVT1 (Pvt1 oncogene)
- CD40 (CD40 molecule)
- SPART (spartin)
- ASCC1 (activating signal cointegrator 1 complex subunit 1)
- IRF8 (interferon regulatory factor 8)
- JAK1 (Janus kinase 1)
- CDH11 (cadherin 11)
- BCL2 (BCL2 apoptosis regulator)
- MYC (MYC proto-oncogene, bHLH transcription factor)
- KRT20 (keratin 20)
- JAK2 (Janus kinase 2)
- HLA-B (major histocompatibility complex, class I, B)
- MIR21 (microRNA 21)
- PRDM11 (PR/SET domain 11)
- PTEN (phosphatase and tensin homolog)
- TP53 (tumor protein p53)
- CD86 (CD86 molecule)
- MRPL58 (mitochondrial ribosomal protein L58)
- DDIT3 (DNA damage inducible transcript 3)
- CARD11 (caspase recruitment domain family member 11)
- CDK2 (cyclin dependent kinase 2)
- MALAT1 (metastasis associated lung adenocarcinoma transcript 1)
- ARHGEF7 (Rho guanine nucleotide exchange factor 7)
- FCGR3A (Fc gamma receptor IIIa)

Set: Adult Diffuse Large B-Cell Lymphoma
